Organism: Homo sapiens
Source: KEA3, PhosphoSitePlus 2021 library
Content: substrates from PhosphoSitePlus

Substrates (2):
- PDHA1 (pyruvate dehydrogenase E1 subunit alpha 1)
- PDHA2 (pyruvate dehydrogenase E1 subunit alpha 2)

Kinase: PDK1 (pyruvate dehydrogenase kinase 1)
